# cristae formation

Organism: Sus scrofa
Source: Gene Ontology annotations
Aspect: biological process
Evidence codes: IBA biological aspect of ancestor; IEA electronic annotation; ISS sequence or structural similarity

The assembly of cristae, the inwards folds of the inner mitochondrial membrane.

Genes annotated directly (8):
- UQCC3 (ubiquinol-cytochrome c reductase complex assembly factor 3): involved in, IEA
- LETM1 (leucine zipper and EF-hand containing transmembrane protein 1): involved in, IEA
- MICOS13 (mitochondrial contact site and cristae organizing system subunit 13): involved in, ISS; IBA; IEA
- DNAJC11 (DnaJ heat shock protein family (Hsp40) member C11): involved in, IBA; IEA
- APOO (apolipoprotein O): involved in, IEA; IBA
- CHCHD6 (coiled-coil-helix-coiled-coil-helix domain containing 6): involved in, IBA; IEA
- APOOL (apolipoprotein O like): involved in, IEA; IBA
- IMMT (inner membrane mitochondrial protein): involved in, IBA; IEA

Identifier: GO:0042407
Parent terms: is a inner mitochondrial membrane organization
